Disease: cone-rod dystrophy 20
Species: Xenopus laevis
Database: Alliance of Genome Resources disease annotations
Description: A cone-rod dystrophy that has material basis in homozygous or compound heterozygous mutation in the POC1B gene on chromosome 12q21.
Identifier: DOID:0111026
Synonyms: CORD 20; CORD20; POC1B-RELATED CONDITION; POC1B-RELATED DISORDERS
Parent terms: is a cone-rod dystrophy; is a retinitis pigmentosa
Evidence codes: IEA electronic annotation

Associated genes (1):
- poc1b.L (POC1 centriolar protein B L homeolog): implicated via orthology, IEA based on POC1B (Hsa)
